Organism: Drosophila melanogaster
Source: Gene Ontology annotations
Aspect: molecular function
Evidence codes: IBA biological aspect of ancestor; IEA electronic annotation; ISS sequence or structural similarity

Genes annotated directly (1):
- Oscillin (oscillin): enables, IEA; ISS; IBA; ISS PMID:10964516

GO term: glucosamine-6-phosphate deaminase activity
Catalysis of the reaction: D-glucosamine 6-phosphate + H2O = beta-D-fructose 6-phosphate + NH4.
Identifier: GO:0004342
Parent terms: is a deaminase activity
